Organism: Schizosaccharomyces pombe
Source: PomBase single-locus phenotype annotations

Genes whose perturbation gives this phenotype (23):
- mcm2 (MCM DNA helicase complex subunit Mcm2): cdc19-M3 (amino_acid_mutation, Knockdown, microscopy) PMID:10588642; cdc19-P1 (amino_acid_mutation, Not assayed or wild type, microscopy) PMID:11606526; cdc19-P1 (amino_acid_mutation, Not assayed or wild type, microscopy) PMID:10588642; 13 more
- mmi1 (YTH family RNA-binding protein Mmi1): mmi1-deltaSID (unknown, Not assayed or wild type, microscopy) PMID:29424342
- trz2 (3'-tRNA-processing endonuclease Trz2): trz2deltaMTS (partial_amino_acid_deletion, Not assayed or wild type, microscopy) PMID:21208191
- csi1 (protein Csi1): csi1deltaNLS (partial_amino_acid_deletion, Not assayed or wild type, microscopy) PMID:23166349
- mcm6 (MCM DNA helicase complex subunit Mcm6): mis5-268 (unknown, Not assayed or wild type, microscopy) PMID:11606526; mis5-268 (unknown, Not assayed or wild type, microscopy) PMID:10588642
- mcm7 (DNA replication licensing factor Mcm7): mcm7-98 (nucleotide_mutation, Not assayed or wild type, microscopy) PMID:11606526
- cut8 (nuclear proteasome tethering factor Cut8): cut8-563 (amino_acid_mutation, Not assayed or wild type, microscopy) PMID:21976488
- plo1 (Polo kinase Plo1): plo1-W497F (amino_acid_mutation, Overexpression, microscopy) PMID:12615979
- lsk1 (P-TEFb-associated cyclin-dependent protein kinase Lsk1): lsk1delta (deletion, microscopy) PMID:21931816
- psf2 (GINS complex subunit Psf2): psf2-HBD (fusion_or_chimera, Not assayed or wild type, microscopy) PMID:19109429
- npr2 (Npr2/3 complex subunit Npr2): npr2delta (deletion, microscopy) PMID:23934889
- ddb1 (protein Ddb1): ddb1+ (wild_type, Overexpression, microscopy) PMID:12181326
- rho4 (Rho family GTPase Rho4): rho4delta (deletion, microscopy) PMID:25724972
- lkh1 (dual-specificity): lkh1-K391A (amino_acid_mutation, Not assayed or wild type, microscopy) PMID:21745468
- mmf1 (mitochondrial matrix protein, YjgF family protein Mmf1, reactive intermediate imine deaminase A homolog Mmf1): mmf1deltaleader (partial_amino_acid_deletion, Not assayed or wild type, Other) PMID:12185840
- pkd2 (plasma membrane TRP-like calcium ion channel Pkd2): pkd2deltaC577 (partial_amino_acid_deletion, Not assayed or wild type, microscopy) PMID:37723847; pkd2deltaN170 (partial_amino_acid_deletion, Not assayed or wild type, microscopy) PMID:37723847
- asf1 (histone H3-H4 chaperone Asf1): asf1-33 (amino_acid_mutation, Not assayed or wild type, microscopy) PMID:22291963
- bur6 (negative cofactor 2 complex subunit Bur6): dpb3+ (wild_type, Knockdown, microscopy) PMID:15388803
- trz1 (3' tRNA-processing endonuclease tRNAse Z L2 Trz1): trz1-deltaN218-EGFP (partial_amino_acid_deletion, Not assayed or wild type, microscopy) PMID:21208191; trz1-208AAAA211 (amino_acid_mutation, Not assayed or wild type, microscopy) PMID:21208191; trz1-deltaC-EGFP (partial_amino_acid_deletion, Not assayed or wild type, microscopy) PMID:21208191
- bgs1 (primary septum and spore wall linear 1,3-beta-glucan synthase catalytic subunit Bgs1): cps1-191 (unknown, Not assayed or wild type, microscopy) PMID:11448769
- tsc2 (Rheb GAP, tuberin Tsc2): tsc2delta (deletion, microscopy) PMID:23934889
- cut1 (separase): cut1(1-1531) (partial_amino_acid_deletion, Not assayed or wild type, microscopy) PMID:9635190; cut1(1-1244) (partial_amino_acid_deletion, Not assayed or wild type, microscopy) PMID:9635190; cut1(262-1828) (partial_amino_acid_deletion, Not assayed or wild type, microscopy) PMID:9635190; 3 more
- mcm4 (MCM DNA helicase complex subunit Mcm4): cdc21-M68 (unknown, Not assayed or wild type, microscopy) PMID:11606526; cdc21-M68 (unknown, Not assayed or wild type, microscopy) PMID:10588642; mcm4+ (wild_type, Overexpression, microscopy) PMID:8631307

Further genes annotated to more specific terms (99):
alp7, any1, apl1, apl2, apl3, apl4, apm1, bgs3, byr2, cbf11, cbf12, ccq1, cdc17, cdr2, chc1, cpc2, cta4, ctr4, ctr5, cut15, cyr1, dsk1, duc1, emp46, epr1,
erg2, erg4, erg5, erg6, erh1, fep1, fim1, fsv1, ghs2, gms1, gtr1, gtr2, hsk1, hsp104, hub1, hus5, iml1, imp1, int6, its3, kin1, ksg1, lam2, mac1, meu17,
mid1, mid2, moc3, moe1, myo2, npr3, nro1, opy1, orb6, pap1, pcr1, pol1, pos1, rad21, ras1, rga6, rga7, rho1, ric1, rng10, rng2, rps23, rrp2, ryh1, saf5,
scd2, scs22, sec3, sla1, slf1, smn1, snx3, spa2, spd1, spn4, spo9, sty1, swi3, tea4, top2, ump1, vas2, vps10, vps17, vps35, vps5, yip11, ync13, ypt3

Phenotype: protein mislocalized to cytoplasm during vegetative growth
A cell phenotype observed in the vegetative growth phase of the life cycle in which a protein that is not normally found in the cytoplasm is observed there.
Identifier: FYPO:0000783
Synonyms: ectopic protein localization to cytoplasm during vegetative growth; protein mislocalised to cytoplasm during vegetative growth
Parent terms: is a mislocalized protein during vegetative growth; is a protein mislocalized to cytoplasm
Child terms with annotated genes: protein mislocalized to cytoplasm during cellular response to hydrogen peroxide (2); abolished protein localization to plasma membrane, with protein mislocalized to cytoplasm, during vegetative growth (22); protein mislocalized to Golgi apparatus (3); abolished protein localization to nucleus, with protein mislocalized to cytoplasm, during vegetative growth (16); protein mislocalized to endoplasmic reticulum during vegetative growth (4); abolished protein localization to lateral cortical node, with protein mislocalized to cytoplasm (1); decreased protein localization to nucleus, with protein mislocalized to cytoplasm (23); protein mislocalized to mitochondrion (4); abolished protein localization to medial cortical node, with protein mislocalized to cytoplasm (4); decreased protein localization to plasma membrane, with protein mislocalized to cytoplasm, during vegetative growth (8); abolished protein localization to cell cortex, with protein mislocalized to cytoplasm, during vegetative growth (6); protein mislocalized to vacuole (10); decreased protein localization to actin cortical patch, with protein mislocalized to cytoplasm (1); decreased protein localization to cell division site, with protein mislocalized to cytoplasm (8); RNA mislocalized to cytoplasm during vegetative growth (2); abolished protein localization to medial cortex, with protein mislocalized to cytoplasm, during vegetative growth (3); abolished protein localization to endoplasmic reticulum, with protein mislocalized to cytoplasm (2); protein mislocalized to endosome (4)
